Organism: Gallus gallus
Source: Gene Ontology annotations
Aspect: biological process
Evidence codes: IBA biological aspect of ancestor; IEA electronic annotation; ISS sequence or structural similarity

Genes annotated directly (2):
- SAXO6 (stabilizer of axonemal microtubules 6): involved in, IEA; ISS
- CDK5RAP2 (CDK5 regulatory subunit associated protein 2): involved in, IBA; IEA

Genes annotated directly: involved in, IEA (4):
KAT2A KAT2B RBM14 TRIM37

GO term: negative regulation of centriole replication
Any process that stops, prevents, or reduces the frequency, rate or extent of centriole replication.
Identifier: GO:0046600
Synonyms: down regulation of centriole replication; down-regulation of centriole replication; downregulation of centriole replication
Parent terms: is a negative regulation of centrosome duplication; is a regulation of centriole replication; is a negative regulation of organelle assembly
Regulates: negatively regulates centriole replication
